# regulation of alpha-beta T cell differentiation

Organism: Mus musculus
Source: Gene Ontology annotations
Aspect: biological process
Evidence codes: IMP mutant phenotype

Any process that modulates the frequency, rate or extent of alpha-beta T cell differentiation.

Shown not to apply (1):
- Ankle1 (ankyrin repeat and LEM domain containing 1): involved in, IMP PMID:27010503

Further genes annotated to more specific terms (81):
- Cd1d1 (CD1d1 antigen)
- Loxl3 (lysyl oxidase-like 3)
- Irf1 (interferon regulatory factor 1)
- Brd4 (bromodomain containing 4)
- Il2 (interleukin 2)
- Ccr7 (C-C motif chemokine receptor 7)
- Ikzf1 (IKAROS family zinc finger 1)
- Kcnk18 (potassium channel, subfamily K, member 18)
- Ccr2 (C-C motif chemokine receptor 2)
- Rara (retinoic acid receptor, alpha)
- Mir326 (microRNA 326)
- Brd2 (bromodomain containing 2)
- Gli3 (GLI-Kruppel family member GLI3)
- Opa1 (OPA1, mitochondrial dynamin like GTPase)
- Il18 (interleukin 18)
- Smad7 (SMAD family member 7)
- Hlx (H2.0-like homeobox)
- Cd83 (CD83 antigen)
- Ap3d1 (adaptor-related protein complex 3, delta 1 subunit)
- Sh3rf1 (SH3 domain containing ring finger 1)
- Nfkbid (nuclear factor of kappa light polypeptide gene enhancer in B cells inhibitor, delta)
- Nlrp3 (NLR family, pyrin domain containing 3)
- Pf4 (platelet factor 4)
- Nckap1l (NCK associated protein 1 like)
- Runx3 (runt related transcription factor 3)
- Il27 (interleukin 27)
- Lgals1 (lectin, galactose binding, soluble 1)
- Zfp683 (zinc finger protein 683)
- Ap3b1 (adaptor-related protein complex 3, beta 1 subunit)
- Mir301 (microRNA 301)
- Gata3 (GATA binding protein 3)
- Pnp (purine-nucleoside phosphorylase)
- Rhoa (ras homolog family member A)
- Malt1 (MALT1 paracaspase)
- Sash3 (SAM and SH3 domain containing 3)
- Ascl2 (achaete-scute family bHLH transcription factor 2)
- Ihh (Indian hedgehog)
- Socs5 (suppressor of cytokine signaling 5)
- Gimap5 (GTPase, IMAP family member 5)
- Gimap3 (GTPase, IMAP family member 3)
- Il23a (interleukin 23, alpha subunit p19)
- Slc4a2 (solute carrier family 4 (anion exchanger), member 2)
- Jak3 (Janus kinase 3)
- Klhl25 (kelch-like 25)
- Il4ra (interleukin 4 receptor, alpha)
- Rc3h2 (ring finger and CCCH-type zinc finger domains 2)
- Itpkb (inositol 1,4,5-trisphosphate 3-kinase B)
- Nkap (NFKB activating protein)
- Ccl19 (C-C motif chemokine ligand 19)
- Tgfbr2 (transforming growth factor, beta receptor II)
- Cd69 (CD69 antigen)
- Ep300 (E1A binding protein p300)
- Prkcz (protein kinase C, zeta)
- Tnfsf18 (tumor necrosis factor (ligand) superfamily, member 18)
- Rc3h1 (RING CCCH (C3H) domains 1)
- Ada (adenosine deaminase)
- Runx1 (runt related transcription factor 1)
- Zbtb7b (zinc finger and BTB domain containing 7B)
- Ripk2 (receptor (TNFRSF)-interacting serine-threonine kinase 2)
- Tnfsf4 (tumor necrosis factor (ligand) superfamily, member 4)
- Shh (sonic hedgehog signaling molecule)
- Prdm1 (PR domain containing 1, with ZNF domain)
- Foxp3 (forkhead box P3)
- Nfkbiz (nuclear factor of kappa light polypeptide gene enhancer in B cells inhibitor, zeta)
- Tbx21 (T-box 21)
- Zfp35 (zinc finger protein 35)
- Syk (spleen tyrosine kinase)
- Cbfb (core binding factor beta)
- Il6 (interleukin 6)
- Gpr65 (G-protein coupled receptor 65)
- Hmgb1 (high mobility group box 1)
- Anxa1 (annexin A1)
- Socs1 (suppressor of cytokine signaling 1)
- Bcl6 (B cell leukemia/lymphoma 6)
- Zap70 (zeta-chain (TCR) associated protein kinase)
- Zc3h12a (zinc finger CCCH type containing 12A)
- Il4 (interleukin 4)
- Stat5a (signal transducer and activator of transcription 5A)
- Tgfb1 (transforming growth factor, beta 1)
- Shb (src homology 2 domain-containing transforming protein B)
- Il2rg (interleukin 2 receptor, gamma chain)

Identifier: GO:0046637
Synonyms: regulation of alpha-beta T lymphocyte differentiation; regulation of alpha-beta T-cell differentiation; regulation of alpha-beta T-lymphocyte differentiation
Parent terms: is a regulation of T cell differentiation; is a regulation of alpha-beta T cell activation
Regulates: regulates alpha-beta T cell differentiation
Child terms with annotated genes: regulation of CD4-positive, alpha-beta T cell differentiation (64); regulation of CD8-positive, alpha-beta T cell differentiation (7); positive regulation of alpha-beta T cell differentiation (54); negative regulation of alpha-beta T cell differentiation (34); regulation of NK T cell differentiation (7)
